Disease: Embryo Resorption
Species: Homo sapiens
Database: DisGeNET, curated associations
UMLS: C0013937
Class: Organism Function

Associated genes (7):
- GRK2 (G protein-coupled receptor kinase 2): score 0.30; CTD; 1 papers
- SLC31A1 (solute carrier family 31 member 1): score 0.30; CTD; 1 papers
- GPX4 (glutathione peroxidase 4): score 0.30; CTD; 1 papers
- LIF (LIF interleukin 6 family cytokine): score 0.30; CTD; 1 papers
- UBE2N (ubiquitin conjugating enzyme E2 N): score 0.30; CTD; 1 papers
- PARG (poly(ADP-ribose) glycohydrolase): score 0.30; CTD; 1 papers
- LCMT1 (leucine carboxyl methyltransferase 1): score 0.30; CTD; 1 papers
